Organism: Homo sapiens
Source: Enrichr library Rummagene transcription factors
Set type: gene sets mined from supplementary tables of open-access papers
Resource: https://rummagene.com/

Genes (22):
CBL, POLD1, HGF, NRAS, MTOR, IGF1, FGFR3, CYP2A7, PDGFRA, CYP2A6, BLM, FANCI, RAD50, MAP3K13, CYP2A13, EPHA5, CDKN1A, SOX2, IKZF1, TERT, VEGFA, RBM10

Gene list: PMC9096128-Table 1.docx-0-AR AR
Study: PMC9096128
